# FOXO1 (forkhead box O1)

Organism: Homo sapiens
Source: ChEA3, Enrichr query co-occurrence library
Content: the 300 genes that most often appear with the factor in gene lists submitted for enrichment analysis

Co-occurring genes (298):
NCOA3, EGR1, FOS, CDKN1A, JUN, PXDN, PIK3R1, FOXO3, TXNIP, MYC, BHLHE40, BCL6, SGK1, DUSP12, IRS2, KLF9, LRIG1, SMAD3, ZFP36L1, DDIT4, EPAS1, CEBPB, KLF4, DUSP6, NR3C1,
ETS1, CCND1, STAT3, TGFBR2, PLPP3, ABCA1, NFKBIA, DLEC1, SMAD7, KLF6, EGFR, FOSL2, EGR2, DDR2, ID2, HOOK2, HHAT, TCF7L2, TGFBR3, CEBPD, FKBP5, SOX4, BTG2, STAT1, ARID5B,
TNS1, THBS1, RGS2, ZFP36, ZFP36L2, FGFR1, PDPK1, RHOB, CCN2, CTDSP2, PTP4A3, BTG1, ATF3, FOXP1, NOTCH1, ERRFI1, ETS2, RUNX1, TIMP3, BCL2, TSC22D3, NFIB, AHNAK, BACH2, NFIA,
NR4A2, CCND2, VEGFA, AURKB, ID3, TRIB1, IRF1, NFIL3, IGF1R, VIM, HIF1A, FN1, CXCR4, JUNB, RORA, ZBTB16, FYN, NDRG1, GATD3, TRAF3, ITPR1, PFKFB3, GADD45B, GLUL, KLF2,
MTSS1, CITED2, NEDD9, NR4A1, SOX9, IL6ST, MEF2C, CEBPA, JAG1, SOCS2, ATP1B1, PLPPR3, AKAP12, ABLIM1, KLF13, CD44, NOTCH2, CAV1, DPYSL2, PRKCA, NFKB1, PIGU, TNFAIP3, SORBS1, ID1,
PRNP, LEF1, MAF, ATXN1, ZBTB20, EFNA2, GADD45A, EZR, CXCL12, MAFB, PDK4, EFNB2, ID4, DHRS3, PKN1, CDK6, EBF1, IGFBP3, ITGA6, PMEPA1, FLNB, S1PR1, IGFBP4, S100A10, NRP1,
ZEB1, POLR1G, IRS1, PRKCB, ADD3, CCN1, ENC1, PPARG, ADM, TRIB2, GSN, HECA, TSC22D1, PTEN, LIFR, HMOX1, FOSB, SMIM29, VCAN, CLU, PBX1, PDE4B, TINAGL1, TGFB2, GJA1,
FBXO32, MGLL, DAPK1, CDKN1B, SPRY2, IGFBP5, NFE2L2, ZMIZ1, SOCS3, LAMC1, SATB1, SLC38A2, ZCCHC24, VSIG2, LONP1, PGAP3, MRTFA, VCL, BCL2L11, ZFHX3, CELSR1, DUSP5, TGM2, ESR1, ITM2C,
SMARCA2, SERPINE1, KCTD12, PXMP2, HIVEP2, FGFR2, PRDM1, RETREG1, SERPINB8, COL1A1, FZD7, ARRDC3, CHD7, ADAMTS1, CRIM1, IRF8, JAK1, FOXN3, RXRA, SERPINE2, SPRY1, DNPEP, FZR1, CADM1, ST3GAL1,
MXI1, MT2A, HBEGF, NCOR2, AHR, FERMT2, ZEB2, SELENOP, SDC4, CD9, DUSP4, MLF2, SORL1, TNS3, ARHGEF3, RGCC, PTCH1, APP, CELF2, MYLK, BCL11A, LPP, CYP1B1, NEDD4L, BCL11B,
SPRY4, COL4A1, MCL1, PRKCSH, PHLDA1, KLF5, PPARGC1A, EPHX1, ACTN1, NRIP1, LGALS3, CFH, LITAF, MAP3K8, CDKN1C, NFATC1, HOOK1, ICAM1, PLK2, GABARAPL1, SLC2A1, CNTN1, CTNNB1, RASGRP1, LPAR1,
ZHX2, MAP3K5, LMO2, AKAP13, PRKCH, APOE, LPIN1, EGLN3, LMNA, GPX3, IGF1, KLF10, PDGFRA, ADRB2, GADD45G, PDCD4, EGR3, TGIF1, KIT, TPM1, TGFBI, TEAD1, B3GNT2
